Gene list: cell-cell adhesion mediated by cadherin
Species: Danio rerio
Database: FishEnrichr library Phenotype GeneRIF Predicted zscore
Set type: genes predicted for the term from their co-expression with genes already linked to it

Genes (93):
adgra2 ajuba akt2 alcama angptl2b boc cav1 cdh2 cdon cemip2 col12a1b col18a1a col4a5 col4a6 creb3l2 cxcl12b dag1 dld dtnba dusp6 efemp2a epha4a ephb4a ephb4b erbb2
ewsr1a fbn3 fgfr1a fgfr2 flncb fn1a foxc1a fras1 frem1b frem3 fzd2 fzd7a gata5 gfpt1 gli1 gli2a gli2b greb1 gsk3ba hapln1a hmcn2 hoxd4a igf2bp1 isl2a itgav
itgb1a jag2b jam3b kank2 kdm6ba lama1 lama5 lamb1a lfng lrp5 macf1a mdka mef2ca meis1b meis3 mmp15b myh10 myo18aa myo18ab myo1cb notch1b notch3 nppa ntn2 pard6gb
plod1a plxnb2a.1 ppp2r3a ptch2 qkia rab11a rock2a slit3 smyd1b smyhc1 sox9a sptan1 tbx20 unc45b wnt5b yap1 zbtb16a znf503
